ALDH1A2 (Homo sapiens): relations recorded in MSigDB transcription factor motif sets

ALDH1A2 has its expression controlled by CDX2; CEBPA [PMID 32623605]; CEBPB; CEBPG; FOXA1; FOXD1; FOXM1; FOXO4; GFI1; HIF1A; MAX; MAZ; MYC; MYOG; NR1H4; POU2F1; POU3F2; RXRA; SOX5; SRY; STAT5A; TCF3; ZEB1.